Organism: Homo sapiens
Source: Enrichr library lncHUB lncRNA Co-Expression
Set type: genes whose expression correlates most with the named gene across public RNA-seq samples
Resource: https://amp.pharm.mssm.edu/lnchub/

Genes (100):
- SIN3B (SIN3 transcription regulator family member B)
- LTBP4 (latent transforming growth factor beta binding protein 4)
- FLRT2 (fibronectin leucine rich transmembrane protein 2)
- LIMS4 (LIM zinc finger domain containing 4)
- LIMS3 (LIM zinc finger domain containing 3)
- NPR2 (natriuretic peptide receptor 2)
- PAMR1 (peptidase domain containing associated with muscle regeneration 1)
- MTA1 (metastasis associated 1)
- GDF7 (growth differentiation factor 7)
- ELK1 (ETS transcription factor ELK1)
- SIGLEC11 (sialic acid binding Ig like lectin 11)
- MMP11 (matrix metallopeptidase 11)
- LHCGR (luteinizing hormone/choriogonadotropin receptor)
- STX18 (syntaxin 18)
- ANAPC4 (anaphase promoting complex subunit 4)
- HOXA10 (homeobox A10)
- ADRB3 (adrenoceptor beta 3)
- ASIC2 (acid sensing ion channel subunit 2)
- SOX17 (SRY-box transcription factor 17)
- CCDC8 (coiled-coil domain containing 8 subunit of 3M complex)
- TUNAR (transmembrane neural differentiation associated intracellular calcium regulator)
- PEG3 (paternally expressed 3)
- GPR78 (G protein-coupled receptor 78)
- PWWP3B (PWWP domain containing 3B)
- EDNRA (endothelin receptor type A)
- TWIST2 (twist family bHLH transcription factor 2)
- DENND2B (DENN domain containing 2B)
- IQCN (IQ motif containing N)
- MSX2 (msh homeobox 2)
- WIPF3 (WAS/WASL interacting protein family member 3)
- SFRP4 (secreted frizzled related protein 4)
- PORCN (porcupine O-acyltransferase)
- SPIN1 (spindlin 1)
- SIX5 (SIX homeobox 5)
- ADAMTS19 (ADAM metallopeptidase with thrombospondin type 1 motif 19)
- PGR (progesterone receptor)
- HOXD9 (homeobox D9)
- TSHZ3 (teashirt zinc finger homeobox 3)
- RAB3IL1 (RAB3A interacting protein like 1)
- ADRA2C (adrenoceptor alpha 2C)
- FOXL2NB (FOXL2 neighbor)
- CPXM1 (carboxypeptidase X, M14 family member 1)
- HEY2 (hes related family bHLH transcription factor with YRPW motif 2)
- ROR2 (ROR family WNT receptor 2)
- LAMC3 (laminin subunit gamma 3)
- PDZRN3 (PDZ domain containing ring finger 3)
- IGF1 (insulin like growth factor 1)
- SLC4A3 (solute carrier family 4 member 3)
- TEAD2 (TEA domain transcription factor 2)
- ZNF516 (zinc finger protein 516)
- ADAM33 (ADAM metallopeptidase domain 33)
- KIAA1210 (KIAA1210)
- WNT2 (Wnt family member 2)
- MRGPRF (MAS related GPR family member F)
- KANK2 (KN motif and ankyrin repeat domains 2)
- SIMC1 (SUMO interacting motifs containing 1)
- DACT2 (dishevelled binding antagonist of beta catenin 2)
- VWC2 (von Willebrand factor C domain containing 2)
- NFATC4 (nuclear factor of activated T cells 4)
- OBSL1 (obscurin like cytoskeletal adaptor 1)
- INHA (inhibin subunit alpha)
- FKBP7 (FKBP prolyl isomerase 7)
- ARX (aristaless related homeobox)
- DLX6 (distal-less homeobox 6)
- OSR2 (odd-skipped related transciption factor 2)
- NUMBL (NUMB like endocytic adaptor protein)
- CPZ (carboxypeptidase Z)
- CROCC (ciliary rootlet coiled-coil, rootletin)
- ZNF503 (zinc finger protein 503)
- IHH (Indian hedgehog signaling molecule)
- PTK7 (protein tyrosine kinase 7 (inactive))
- ANGPTL5 (angiopoietin like 5)
- RBP1 (retinol binding protein 1)
- CYP19A1 (cytochrome P450 family 19 subfamily A member 1)
- EYA2 (EYA transcriptional coactivator and phosphatase 2)
- PCDH18 (protocadherin 18)
- MEIS1 (Meis homeobox 1)
- WT1 (WT1 transcription factor)
- ADAMTS6 (ADAM metallopeptidase with thrombospondin type 1 motif 6)
- NR2F2 (nuclear receptor subfamily 2 group F member 2)
- PTCH1 (patched 1)
- HIC1 (HIC ZBTB transcriptional repressor 1)
- MMP21 (matrix metallopeptidase 21)
- ZIM2 (zinc finger imprinted 2)
- WFIKKN2 (WAP, follistatin/kazal, immunoglobulin, kunitz and netrin domain containing 2)
- CCBE1 (collagen and calcium binding EGF domains 1)
- SEL1L2 (SEL1L2 adaptor subunit of SYVN1 ubiquitin ligase)
- NDN (necdin, MAGE family member)
- CACNA1G (calcium voltage-gated channel subunit alpha1 G)
- P2RY14 (purinergic receptor P2Y14)
- KCNAB3 (potassium voltage-gated channel subfamily A regulatory beta subunit 3)
- ISLR (immunoglobulin superfamily containing leucine rich repeat)
- SNCAIP (synuclein alpha interacting protein)
- TCF23 (transcription factor 23)
- SSBP3 (single stranded DNA binding protein 3)
- FOXL2 (forkhead box L2)
- MMP26 (matrix metallopeptidase 26)
- HOXD10 (homeobox D10)
- EMX2 (empty spiracles homeobox 2)
- HOXA11 (homeobox A11)

Gene set: LINC01391
